Compound: curcumin
Species: Homo sapiens
Database: Probes & Drugs

Targets (155):
- ABHD5 (abhydrolase domain containing 5, lysophosphatidic acid acyltransferase): biochemical pActivity 5.04
- BLA(TEM-2): cellular pActivity 5.11
- CDR1: biochemical pActivity 4.62
- CA4: inhibitor; biochemical pActivity 5.3
- NOS2: inhibitor; cellular pActivity 5.22
- IAP: biochemical pActivity 4.74
- CYP2B6: biochemical pActivity 4.61
- NPSR1: biochemical pActivity 6.5
- ABCC5: inhibitor
- HDAC6: cellular pActivity 6.27
- GROL: biochemical pActivity 5.52
- DYRK2: biochemical pActivity 8.0; cellular pActivity 7.14
- KMT2A: biochemical pActivity 4.7
- TXNRD1: biochemical pActivity 4.38; cellular pActivity 4.39
- ANPEP: biochemical pActivity 4.9
- HBB: biochemical pActivity 4.5
- F3: cellular pActivity 7.29
- TP53: biochemical pActivity 4.8
- MAPT: biochemical pActivity 5.15
- LEF: biochemical pActivity 7.1
- SSSIM: biochemical pActivity 7.52
- ALOX5: biochemical pActivity 5.26; cellular pActivity 6.22
- GLO1: biochemical pActivity 5.0
- NFKB2: cellular pActivity 4.89
- KCNK2: cellular pActivity 6.03
- ALPG: biochemical pActivity 4.2
- HDAC5 (histone deacetylase 5): cellular pActivity 6.27
- ALOX15: biochemical pActivity 4.85; cellular pActivity 5.92
- RORC: biochemical pActivity 4.72
- HSD17B2: biochemical pActivity 5.76
- HDAC8: biochemical pActivity 4.19
- DNMT3B (DNA methyltransferase 3 beta): inhibitor
- GSK3B: biochemical pActivity 4.75
- SRTA: biochemical pActivity 4.43
- CA1: inhibitor; biochemical pActivity 5.62
- SLC10A1: biochemical pActivity 4.19
- CLK1: cellular pActivity 5.31
- HSD17B3: biochemical pActivity 4.17
- CLK4 (CDC like kinase 4): cellular pActivity 5.01
- HSD17B10 (hydroxysteroid 17-beta dehydrogenase 10): biochemical pActivity 4.6
- NLRP3: biochemical pActivity 4.62
- ACHE: biochemical pActivity 4.09
- CA9: inhibitor; biochemical pActivity 5.39
- MMP9: inhibitor; cellular pActivity 5.07
- ALDH1A1: biochemical pActivity 4.7
- BACE1: biochemical pActivity 5.26
- TXNRD3: biochemical pActivity 4.38; cellular pActivity 4.39
- FOS: biochemical pActivity 8.16
- CA3: biochemical pActivity 4.95
- HDAC2: biochemical pActivity 4.01
- CYP1A2: biochemical pActivity 4.4
- FTL: biochemical pActivity 5.15
- AKR1B1: biochemical pActivity 5.14
- HDAC10: cellular pActivity 6.27
- CYP3A4: inhibitor; biochemical pActivity 4.8
- HSPD1: biochemical pActivity 5.08
- ATP2A3: biochemical pActivity 5.16; cellular pActivity 5.07
- GROS: biochemical pActivity 5.52
- PRKCD: biochemical pActivity 4.97
- PAK1: biochemical pActivity 4.8
- HSPE1 (heat shock protein family E (Hsp10) member 1): biochemical pActivity 5.08
- DAO (D-amino acid oxidase): biochemical pActivity 5.97
- MAL62: biochemical pActivity 4.35
- TYR: cellular pActivity 5.3
- ATP2A1: biochemical pActivity 5.52; cellular pActivity 5.24
- EGFR: biochemical pActivity 5.06; cellular pActivity 5.07
- SLC2A9 (solute carrier family 2 member 9): cellular pActivity 4.72
- TLR4: cellular pActivity 5.22
- ATP2A2: biochemical pActivity 5.16; cellular pActivity 4.28
- CA12: inhibitor; biochemical pActivity 5.46
- CA5B: biochemical pActivity 5.02
- REP: biochemical pActivity 4.63
- NFKB1: biochemical pActivity 5.09
- HDAC3: cellular pActivity 6.27
- HDAC1: biochemical pActivity 4.46
- SRC: cellular pActivity 5.66
- HSD11B2: biochemical pActivity 4.82
- MAOB (monoamine oxidase B): biochemical pActivity 5.59
- TXNRD2: biochemical pActivity 4.38; cellular pActivity 4.39
- PTGES: covalent; biochemical pActivity 6.66; cellular pActivity 6.44
- FFP: biochemical pActivity 4.28
- THRB: biochemical pActivity 4.3
- MAOA: biochemical pActivity 5.56
- KDM1A: biochemical pActivity 5.02
- CA7: biochemical pActivity 5.03
- FBXO3: biochemical pActivity 4.75
- PPARG: modulator
- MAL32: biochemical pActivity 4.35
- TIMM10: biochemical pActivity 4.71
- CA15: biochemical pActivity 5.29
- GAA: biochemical pActivity 4.4
- MAPK1: biochemical pActivity 4.5
- TSHR: biochemical pActivity 5.0
- CISD1: biochemical pActivity 6.32
- PKM: biochemical pActivity 4.55
- ALOX12: biochemical pActivity 4.7
- MMP13 (matrix metallopeptidase 13): inhibitor; biochemical pActivity 4.99
- GSTP1: inhibitor; biochemical pActivity 4.16
- USP2 (ubiquitin specific peptidase 2): biochemical pActivity 5.0
- CA13: biochemical pActivity 5.16
- MEN1: biochemical pActivity 4.7
- TGR: biochemical pActivity 4.65
- EP300: inhibitor; biochemical pActivity 4.6; cellular pActivity 4.6
- PLIN1: biochemical pActivity 5.04
- PRKCQ (protein kinase C theta): biochemical pActivity 4.96
- DYRK3: cellular pActivity 5.37
- POLB: biochemical pActivity 4.35
- PTGS2: inhibitor; biochemical pActivity 4.53
- TRPV4: activator; biochemical pActivity 5.18
- SNCA: biochemical pActivity 6.07; cellular pActivity 5.5
- VDR: modulator; cellular pActivity 4.7
- XDH: inhibitor
- CYP2C9: biochemical pActivity 5.37
- TUBA4A: biochemical pActivity 4.58
- TST: biochemical pActivity 4.25
- JUN: biochemical pActivity 4.89
- HIF1A: biochemical pActivity 5.2
- GDI1: biochemical pActivity 4.4
- CBR1: inhibitor
- CA6: inhibitor; biochemical pActivity 5.0
- MAL12: biochemical pActivity 4.35
- APP (amyloid beta precursor protein): inhibitor; biochemical pActivity 5.05; cellular pActivity 6.97
- HDAC11: cellular pActivity 6.27
- CYP2D6: biochemical pActivity 4.3
- RHODESAIN: biochemical pActivity 5.11
- LMNA: biochemical pActivity 5.1
- HPGD: biochemical pActivity 4.65
- PSMB5: cellular pActivity 5.0
- CAMK2A: biochemical pActivity 4.47
- PTGS1: inhibitor; biochemical pActivity 4.76
- KDM4E: biochemical pActivity 4.55
- STAT3: cellular pActivity 4.6
- CA5A: biochemical pActivity 4.99
- DYRK1B: cellular pActivity 6.83
- CA2: inhibitor; biochemical pActivity 6.42
- FTSZ: biochemical pActivity 4.52
- PRKCE: biochemical pActivity 5.05
- ABCG2: cellular pActivity 5.79
- HDAC7: cellular pActivity 6.27
- ABCB1: cellular pActivity 4.21
- DYRK1A: biochemical pActivity 6.52
- GSTM2: biochemical pActivity 5.74
- CASP1: biochemical pActivity 4.65
- HSD11B1: biochemical pActivity 5.22; cellular pActivity 5.35
- XK: biochemical pActivity 5.04
- TLR9: cellular pActivity 5.08
- NFE2L2: cellular pActivity 4.84
- HTT: biochemical pActivity 5.45
- CREBBP: biochemical pActivity 4.6
- CA14 (carbonic anhydrase 14): inhibitor; biochemical pActivity 4.93
- CASP7: biochemical pActivity 4.9
- TOP2A: biochemical pActivity 4.82
- HDAC4: cellular pActivity 6.27
- RELA: cellular pActivity 4.89
- HDAC9: cellular pActivity 6.27
